# Cerebral astrocytoma childhood

Organism: Homo sapiens
Source: Enrichr library Rare Diseases AutoRIF Gene Lists
Set type: genes associated with a disease
Resource: https://amp.pharm.mssm.edu/geneshot/

Genes (210):
HLA-A ERCC2 GSTM1 CNST MITF PRL NR2E1 MYC GNAO1 MDM4 XRCC4 NF1 CPO PPP1CB APC BRAF CHKA SOX10 H3C2 GDNF MSH2 BSG IDH2 CYP1A1 TRH
HGF HLA-DQB1 BRCA2 PAX3 HLA-DPA1 ERBB4 IQGAP1 EIF4EBP1 SGCA GAL PDCD1 NGF GAA EPHA2 INS CD276 MMP13 BICRA POMC ICAM1 CPD IL6 BMP2 BCOR HLA-DPB1
LDHA PTGS2 CD68 ACR PDGFRA GSTT1 BID BAD CASP3 DAXX ASL PCNA CD4 OSCAR BCAS1 TERT AGA NF2 FLT1 CASP8 PBXIP1 NTRK1 FANCD2 ACVR1 LUM
HK2 PRSS1 TFG GFAP MTOR POLD1 STAT3 RHOA MOS SCT NTRK2 JAK2 MKI67 FCER1G POLE GCG MDM2 PKM STAT1 TMEM106B C7 IDH1 PTEN BDNF LDB2
SMARCB1 GDA DSP CD36 CASP9 SMN1 NSF SMAD3 MTHFR PKD1 EIF4E CHIA BIRC5 BEND5 ERBB2 AGL EME1 CDKN2B CD44 C3 NUCLEOLIN PMS2 PTPRZ1 PTPN11 FAS
TIMP1 NODAL MSH6 DMBT1 NEUROG1 RICTOR MAPK1 SPN CAD CEL KRAS MMUT HES5 MC1R TP53 ALK FAP GLI2 RHO EFS BAMBI MAGEA1 SOCS3 CDK6 DLL3
CCN2 XRCC1 AARS1 H3-3A HRAS AFP CDK4 CIC LGALS3 DONSON MAL TSC1 CRK OTX2 TNF WT1 APCS PDGFRB CTAG1B MLH1 A2M TSC2 PRKDC PML FASLG
PDLIM1 ERCC1 ENAM IL13 MSN C2 CCS EGFR ERBB3 HDAC9 MSC CDKN2A FGFR1 NRAS TIMP2 PPM1D ATRX IGFBP2 RTEL1 ATM MGMT NOTCH2 LIF KIAA1549 CDKN1A
CDKN1B NGFR PROM1 UST C6 CHAF1A PIK3CA FUBP1 MYCN CEACAM5
